# GO0009649 entrainment of circadian clock

Organism: Mus musculus
Source: miEAA, miRWalk GO mature

microRNAs (6):
- mmu-miR-206-3p
- mmu-miR-340-5p
- mmu-miR-17-5p
- mmu-miR-219a-5p
- mmu-miR-181a-5p
- mmu-miR-362-5p
